Organism: Rattus norvegicus
Source: Gene Ontology annotations
Aspect: molecular function
Evidence codes: IBA biological aspect of ancestor; IEA electronic annotation; ISO sequence orthology; ISS sequence or structural similarity

Genes annotated directly (2):
- Pip4p2: enables, IEA; ISS; IBA; ISO
- Pip4p1: enables, IEA; ISS; IBA; ISO

GO term: phosphatidylinositol-4,5-bisphosphate 4-phosphatase activity
Catalysis of the reaction: 1-phosphatidyl-1D-myo-inositol 4,5-bisphosphate + H2O = 1-phosphatidyl-1D-myo-inositol 3-phosphate + phosphate.
Identifier: GO:0034597
Synonyms: 1-phosphatidyl-1D-myo-inositol-4,5-bisphosphate 4-phosphohydrolase activity; phosphatidyl-myo-inositol-4,5-bisphosphate 4-phosphohydrolase activity
Parent terms: is a phosphatidylinositol phosphate 4-phosphatase activity; is a phosphatidylinositol-4,5-bisphosphate phosphatase activity
